Gene set: PMC2783241 F2
Species: Homo sapiens
Database: Enrichr library PFOCR Pathways 2023
Study: PMC2783241
Set type: genes read from a pathway figure of a published paper
Resource: https://pfocr.wikipathways.org/

Genes (9):
- BMP4 (bone morphogenetic protein 4)
- EGF (epidermal growth factor)
- GATA3 (GATA binding protein 3)
- GDNF (glial cell derived neurotrophic factor)
- GREM1 (gremlin 1, DAN family BMP antagonist)
- HGF (hepatocyte growth factor)
- RET (ret proto-oncogene)
- SPRY1 (sprouty RTK signaling antagonist 1)
- WNT11 (Wnt family member 11)
